Hyperuricemia
Homo sapiens, DisGeNET, curated associations

UMLS: C0740394
Class: Disease or Syndrome

Associated genes (7):
- XDH (xanthine dehydrogenase): score 0.60; CTD; 1 papers
- HPRT1 (hypoxanthine phosphoribosyltransferase 1): score 0.50; CTD; 1 papers
- ABCG2 (ATP binding cassette subfamily G member 2 (JR blood group)): score 0.50; CTD; 1 papers
- SLC2A9 (solute carrier family 2 member 9): score 0.50; CTD; 1 papers
- APLN (apelin): score 0.31; CTD; 1 papers
- ALDH16A1 (aldehyde dehydrogenase 16 family member A1): score 0.31; CTD; 1 papers
- SLC5A8 (solute carrier family 5 member 8): score 0.30; CTD; 1 papers
